Organism: Homo sapiens
Source: Gene Ontology annotations
Aspect: molecular function
Evidence codes: IBA biological aspect of ancestor; IDA direct assay; IEA electronic annotation; IPI physical interaction

Genes annotated directly (7):
- KLRC2 (killer cell lectin like receptor C2): enables, IPI with HLA-E PMID:18448674; IEA
- KLRC1 (killer cell lectin like receptor C1): enables, IPI with HLA-E PMID:18448674; IEA
- CD160 (CD160 molecule): enables, IEA
- TAPBPL (TAP binding protein like): enables, IDA PMID:23401559; IDA PMID:26869717; IBA
- TAPBP (TAP binding protein): enables, IBA
- KLRD1 (killer cell lectin like receptor D1): enables, IPI with HLA-E PMID:18448674
- CD8A (CD8 subunit alpha): enables, IDA PMID:2784196; IDA PMID:9177355

Complexes and other annotated entities (2):
- CD8alpha-alpha complex: enables, IPI PMID:17243170
- CD8alpha-beta complex: enables, IPI PMID:17145893

GO term: MHC class I protein complex binding
Binding to a class I major histocompatibility complex.
Identifier: GO:0023024
Parent terms: is a MHC protein complex binding
